microRNA set: NR1D2
Species: Homo sapiens
Database: miEAA, NPInter mature

microRNAs (111):
- hsa-miR-128-3p
- hsa-miR-583
- hsa-miR-34c-3p
- hsa-miR-578
- hsa-miR-892b
- hsa-miR-647
- hsa-miR-1324
- hsa-miR-4273
- hsa-miR-548u
- hsa-miR-542-3p
- hsa-miR-587
- hsa-miR-485-3p
- hsa-miR-1244
- hsa-miR-2278
- hsa-miR-1260b
- hsa-miR-144-3p
- hsa-miR-26a-2-3p
- hsa-miR-629-3p
- hsa-miR-586
- hsa-miR-495-3p
- hsa-miR-92b-3p
- hsa-miR-376c-3p
- hsa-miR-3160-3p
- hsa-miR-30d-3p
- hsa-miR-507
- hsa-miR-1206
- hsa-miR-195-3p
- hsa-miR-624-3p
- hsa-miR-2054
- hsa-miR-193a-3p
- hsa-miR-302b-3p
- hsa-miR-509-3p
- hsa-miR-199b-3p
- hsa-miR-4325
- hsa-miR-656-3p
- hsa-miR-1322
- hsa-miR-584-5p
- hsa-miR-514a-3p
- hsa-miR-3143
- hsa-miR-367-3p
- hsa-miR-582-3p
- hsa-miR-592
- hsa-miR-20a-3p
- hsa-miR-561-3p
- hsa-miR-520g-3p
- hsa-miR-141-3p
- hsa-miR-199a-3p
- hsa-miR-744-3p
- hsa-miR-16-2-3p
- hsa-miR-142-3p
- hsa-miR-499a-3p
- hsa-miR-3121-3p
- hsa-miR-4328
- hsa-miR-628-3p
- hsa-miR-186-3p
- hsa-miR-181c-3p
- hsa-miR-216a-3p
- hsa-miR-30c-1-3p
- hsa-miR-589-3p
- hsa-miR-374b-3p
- hsa-miR-502-3p
- hsa-miR-194-5p
- hsa-miR-433-3p
- hsa-miR-421
- hsa-miR-4251
- hsa-miR-200a-3p
- hsa-miR-514b-3p
- hsa-miR-145-3p
- hsa-miR-363-3p
- hsa-miR-466
- hsa-miR-664a-3p
- hsa-miR-450b-3p
- hsa-miR-92a-1-5p
- hsa-miR-4269
- hsa-miR-126-3p
- hsa-miR-1243
- hsa-miR-25-3p
- hsa-miR-489-3p
- hsa-miR-3180-3p
- hsa-miR-27b-3p
- hsa-miR-30a-3p
- hsa-miR-137-3p
- hsa-miR-4270
- hsa-miR-340-3p
- hsa-miR-148a-3p
- hsa-miR-520h
- hsa-miR-501-3p
- hsa-miR-148b-3p
- hsa-miR-579-3p
- hsa-miR-22-3p
- hsa-miR-1207-3p
- hsa-miR-1260a
- hsa-miR-26a-1-3p
- hsa-miR-513a-3p
- hsa-miR-30b-3p
- hsa-miR-4307
- hsa-miR-30e-3p
- hsa-miR-223-3p
- hsa-miR-448
- hsa-miR-3188
- hsa-miR-32-3p
- hsa-miR-3681-3p
- hsa-miR-491-3p
- hsa-miR-34b-3p
- hsa-miR-335-3p
- hsa-miR-500a-3p
- hsa-miR-3149
- hsa-miR-513b-5p
- hsa-miR-27a-3p
- hsa-miR-935
- hsa-miR-101-3p
